Organism: Mus musculus (genes given as human orthologs)
Source: Harmonizome dataset MPO Gene-Phenotype Associations
Set type: phenotype
Association: gene-phenotype associations from phenotyping studies of knockout mice
Measurement: association by various assays depending on phenotype

Genes (15):
- ACVR1B (activin A receptor type 1B)
- BRCA1 (BRCA1 DNA repair associated)
- COPS2 (COP9 signalosome subunit 2)
- DMBT1 (deleted in malignant brain tumors 1)
- KDM1A (lysine demethylase 1A)
- NCAPG2 (non-SMC condensin II complex subunit G2)
- NLE1 (notchless homolog 1)
- RBBP8 (RB binding protein 8, endonuclease)
- SALL4 (spalt like transcription factor 4)
- SMAD4 (SMAD family member 4)
- SMARCC1 (SWI/SNF related BAF chromatin remodeling complex subunit C1)
- SOX2 (SRY-box transcription factor 2)
- SUPV3L1 (Suv3 like RNA helicase)
- TSIX (TSIX transcript, XIST antisense RNA)
- YY1 (YY1 transcription factor)

Set: failure to form egg cylinders
inability of inner cell mass cells to grow towards the abembryonic pole to form a cylinder-like structure (Mammalian Phenotype Ontology, MP_0001694)
Link: http://www.informatics.jax.org/searches/Phat.cgi?id=MP:0001694
